Organism: Homo sapiens
Source: miEAA, miRTarBase mature

microRNAs (28):
hsa-miR-497-5p, hsa-miR-193b-3p, hsa-miR-323a-3p, hsa-miR-195-5p, hsa-miR-491-5p, hsa-miR-3529-3p, hsa-miR-16-5p, hsa-miR-335-5p, hsa-miR-143-3p, hsa-miR-142-5p, hsa-miR-155-5p, hsa-miR-4290, hsa-miR-708-5p, hsa-miR-23a-3p, hsa-miR-200a-3p, hsa-miR-23b-5p, hsa-miR-15b-5p, hsa-miR-17-5p, hsa-miR-424-5p, hsa-miR-92b-3p, hsa-miR-145-3p, hsa-miR-145-5p, hsa-miR-18a-5p, hsa-miR-199a-5p, hsa-miR-29b-1-5p,
hsa-miR-18a-3p, hsa-miR-15a-5p, hsa-miR-590-5p

microRNA set: SMAD3
